Phenotype: Meningoencephalocele
Species: Homo sapiens
Database: Human Phenotype Ontology gene annotations
Identifier: HP:0006888
Parent terms: is a Encephalocele

Genes with this phenotype in their diseases (5):
- FKRP (fukutin related protein): muscular dystrophy-dystroglycanopathy (congenital with brain and eye anomalies), type A1 (OMIM:236670, 1/1)
- FKTN (fukutin): muscular dystrophy-dystroglycanopathy (congenital with brain and eye anomalies), type A1 (OMIM:236670, 1/1)
- POMT1 (protein O-mannosyltransferase 1): muscular dystrophy-dystroglycanopathy (congenital with brain and eye anomalies), type A1 (OMIM:236670, 1/1)
- LARGE1 (LARGE xylosyl- and glucuronyltransferase 1): muscular dystrophy-dystroglycanopathy (congenital with brain and eye anomalies), type A1 (OMIM:236670, 1/1)
- POMT2 (protein O-mannosyltransferase 2): muscular dystrophy-dystroglycanopathy (congenital with brain and eye anomalies), type A1 (OMIM:236670, 1/1)
